Relations of Homo sapiens EPHB2 in curated interaction databases, through Pathway Commons

EPHB2 interacts with ABI1 (IntAct/BioGRID) [PMID 35384245]; ABL1 (BioGRID/HPRD) [PMID 11494128]; ABL2 (IntAct/BioGRID/HPRD) [PMID 11494128, 35384245]; ACBD3 (IntAct/BioGRID) [PMID 35384245]; ACOT2 (IntAct/BioGRID) [PMID 35384245]; ACP1 (BioGRID/HPRD) [PMID 9499402]; ADD2 (IntAct/BioGRID) [PMID 35384245]; AFDN (BIND/IntAct/BioGRID/HPRD) [PMID 9707552]; AHCYL1 (IntAct/BioGRID) [PMID 35384245]; ALK (BioGRID) [PMID 14968112]; ANK2 (IntAct/BioGRID) [PMID 35384245]; ANK3 (IntAct/BioGRID) [PMID 35384245]; APP (BioGRID) [PMID 21113149]; AQP1 (HPRD) [PMID 10839360]; ARF6 (BioGRID) [PMID 34079125]; ARHGAP32 (IntAct/BioGRID) [PMID 35384245]; ARHGEF6 (HPRD) [PMID 10523848]; ATP6V1B2 (BioGRID) [PMID 35384245]; BAIAP2 (IntAct/BioGRID) [PMID 35384245]; BAIAP2L1 (IntAct/BioGRID) [PMID 35384245]; BANF1 (IntAct/BioGRID) [PMID 35384245]; BRK1 (IntAct/BioGRID) [PMID 35384245]; CALM1 (BioGRID) [PMID 35384245]; CALM2 (IntAct/BioGRID) [PMID 35384245]; CALM3 (BioGRID) [PMID 35384245].
EPHB2 interacts with CASKIN2 (IntAct/BioGRID) [PMID 35384245]; CAV1 (BioGRID) [PMID 34079125]; CDC37 (IntAct/BioGRID) [PMID 35384245]; CDCA3 (IntAct/BioGRID) [PMID 35384245]; CLDN4 (BioGRID) [PMID 36237976]; CLN6 (IntAct) [PMID 32814053]; COMT (IntAct) [PMID 32814053]; COPE (IntAct/BioGRID) [PMID 35384245]; CRK (BioGRID) [PMID 10644995]; CSF1R (IntAct/BioGRID) [PMID 35384245]; CTNNB1 (IntAct/BioGRID) [PMID 35384245]; CYFIP1 (IntAct/BioGRID) [PMID 35384245]; CYFIP2 (IntAct/BioGRID) [PMID 35384245]; DIP2A (IntAct/BioGRID) [PMID 35384245]; DIP2B (IntAct/BioGRID) [PMID 35384245]; DNAH10 (IntAct/BioGRID) [PMID 35384245]; EFNA1 (BioGRID) [PMID 36736316]; EFNA5 (HPRD) [PMID 15107857]; EFNB1 (BIND/BioGRID/HPRD) [PMID 8755474, 8878483, 33961781]; EFNB2 (BIND/IntAct/BioGRID/HPRD) [PMID 8755474, 11780069, 26186194, 28514442, 33961781, 35384245]; EHBP1 (IntAct/BioGRID) [PMID 35384245]; EIF2B1 (BioGRID) [PMID 36736316]; EIF2S1 (IntAct/BioGRID) [PMID 35384245]; EPHA2 (IntAct/BioGRID) [PMID 22144690, 33961781, 35384245]; EPHA3 (BioGRID) [PMID 22144690].
EPHB2 interacts with EPHA4 (IntAct/BioGRID) [PMID 35384245]; EPHA6 (IntAct/BioGRID) [PMID 35384245]; EPHA7 (IntAct/BioGRID) [PMID 35384245]; EPHB1 (IntAct/BioGRID) [PMID 35384245]; EPHB3 (IntAct/BioGRID) [PMID 35384245]; EPHB6 (BioGRID) [PMID 21737611]; EPS8 (IntAct/BioGRID) [PMID 35384245]; ERBB2 (BioGRID) [PMID 30898150]; ERF (HPRD) [PMID 10330152]; FAM131B (BioGRID) [PMID 35384245]; FAM171A1 (IntAct/BioGRID) [PMID 35384245]; FANCI (IntAct/BioGRID) [PMID 35384245]; FBXO45 (IntAct/BioGRID) [PMID 33961781, 35384245]; FBXO7 (BioGRID) [PMID 27503909]; FCHO2 (IntAct/BioGRID) [PMID 35384245]; FERMT2 (IntAct/BioGRID) [PMID 35384245]; FOS (HPRD) [PMID 7816602]; GAB1 (IntAct/BioGRID) [PMID 35384245]; GOPC (IntAct/BioGRID) [PMID 35384245]; GORASP2 (IntAct/BioGRID) [PMID 35384245]; GPRIN1 (IntAct/BioGRID) [PMID 35384245]; GPRIN3 (IntAct/BioGRID) [PMID 35384245]; GRB2 (IntAct/BioGRID/HPRD) [PMID 16298995, 35384245]; GRIN1 (BioGRID/HPRD) [PMID 11754835, 22544902]; GRIN2B (HPRD) [PMID 11799243].
EPHB2 interacts with HACD3 (IntAct/BioGRID) [PMID 35384245]; HADHA (IntAct/BioGRID) [PMID 35384245]; HECTD1 (BioGRID) [PMID 33961781]; HGS (IntAct/BioGRID) [PMID 35384245]; HMMR (BioGRID) [PMID 22610405]; HNRNPH1 (BioGRID) [PMID 26760575]; HSPA1A (BioGRID) [PMID 35384245]; HSPA1B (BioGRID) [PMID 35384245]; HSPA5 (BioGRID) [PMID 33961781]; HSPA7 (BioGRID) [PMID 35384245]; HSPA8 (BioGRID) [PMID 32687490]; HYOU1 (IntAct/BioGRID) [PMID 35384245]; ITSN1 (BioGRID/HPRD) [PMID 12389031]; JPH3 (IntAct) [PMID 32814053]; JUP (IntAct/BioGRID) [PMID 35384245]; KALRN (HPRD) [PMID 12546821]; KDM4A (BioGRID) [PMID 26344197]; KIF23 (BioGRID) [PMID 31586073]; KLC1 (BioGRID) [PMID 36736316]; KRAS (BioGRID) [PMID 34079125]; KSR1 (HPRD) [PMID 11940661]; LIN7C (IntAct/BioGRID) [PMID 35384245]; LPCAT1 (IntAct/BioGRID) [PMID 35384245]; LRBA (IntAct/BioGRID) [PMID 35384245]; LRRIQ1 (BioGRID) [PMID 33961781].
EPHB2 interacts with LSR (IntAct/BioGRID) [PMID 35384245]; MAP2K1 (HPRD) [PMID 11940661]; MAP4K4 (IntAct/BioGRID) [PMID 35384245]; MAPK14 (IntAct) [PMID 17255949]; MAPT (IntAct) [PMID 35063084]; MARK3 (IntAct/BioGRID) [PMID 35384245]; MB21D2 (IntAct/BioGRID) [PMID 35384245]; MDN1 (IntAct/BioGRID) [PMID 35384245]; MMP2 (HPRD) [PMID 18713744]; MMP9 (HPRD) [PMID 18713744]; MSN (IntAct/BioGRID) [PMID 35384245]; MTMR14 (IntAct/BioGRID) [PMID 28065597]; MYCBP2 (IntAct/BioGRID) [PMID 33961781, 35384245]; NCK1 (HPRD) [PMID 9233798]; NCKAP1 (IntAct/BioGRID) [PMID 35384245]; NF2 (IntAct/BioGRID) [PMID 35384245]; NIBAN2 (IntAct/BioGRID) [PMID 35384245]; NISCH (IntAct/BioGRID) [PMID 35384245]; NOTCH2 (IntAct/BioGRID) [PMID 35384245]; NSUN2 (IntAct/BioGRID) [PMID 35384245]; NTPCR (IntAct/BioGRID) [PMID 35384245]; NUDT19 (IntAct/BioGRID) [PMID 35384245]; NUMB (IntAct/BioGRID) [PMID 35384245]; NUP153 (IntAct) [PMID 17255949]; OCLN (IntAct/BioGRID) [PMID 35384245].
EPHB2 interacts with P4HA1 (IntAct/BioGRID) [PMID 35384245]; PACSIN2 (IntAct/BioGRID) [PMID 35384245]; PDIA4 (IntAct/BioGRID) [PMID 35384245]; PDZD11 (IntAct/BioGRID) [PMID 35384245]; PEAK1 (IntAct/BioGRID) [PMID 35384245]; PHACTR4 (IntAct/BioGRID) [PMID 35384245]; PHYH (IntAct) [PMID 32814053]; PI4KA (IntAct/BioGRID) [PMID 35384245]; PICK1 (BioGRID/HPRD) [PMID 9883737, 33961781]; PIK3R1 (IntAct/BioGRID) [PMID 35384245]; PIK3R2 (IntAct/BioGRID) [PMID 35384245]; PLCG1 (BioGRID) [PMID 9632142]; PLEKHA1 (IntAct/BioGRID) [PMID 35384245]; PLEKHA5 (IntAct/BioGRID) [PMID 35384245]; POLDIP3 (IntAct/BioGRID) [PMID 35384245]; PPP1R13B (IntAct/BioGRID) [PMID 35384245]; PRKDC (IntAct/BioGRID) [PMID 35384245]; PSKH2 (IntAct/BioGRID) [PMID 32707033]; PTK2 (HPRD) [PMID 16298995]; PTP4A2 (IntAct) [PMID 17353931]; PTPN13 (IntAct/BioGRID) [PMID 35384245]; RAB11FIP5 (IntAct/BioGRID) [PMID 35384245]; RAB2A (BioGRID) [PMID 34079125]; RAB35 (BioGRID) [PMID 34079125]; RAE1 (IntAct/BioGRID) [PMID 35384245].
EPHB2 interacts with RAPH1 (IntAct/BioGRID) [PMID 35384245]; RASA1 (BioGRID/HPRD) [PMID 9233798, 10644995]; RBL1 (IntAct) [PMID 17353931]; RDX (IntAct/BioGRID) [PMID 35384245]; RHOB (BioGRID) [PMID 34079125]; RNF186 (BioGRID) [PMID 33280498]; RNF4 (BioGRID) [PMID 29180619]; ROCK1 (IntAct/BioGRID) [PMID 35384245]; RPS29 (IntAct/BioGRID) [PMID 35384245]; RRAS (HPRD) [PMID 10570155]; RYK (BioGRID/HPRD) [PMID 11956217]; SCAMP1 (IntAct/BioGRID) [PMID 35384245]; SCRIB (IntAct/BioGRID) [PMID 35384245]; SDC2 (HPRD) [PMID 11580899]; SDCBP (HPRD) [PMID 9883737]; SEC23A (IntAct/BioGRID) [PMID 35384245]; SEC23B (IntAct/BioGRID) [PMID 35384245]; SEC24A (IntAct/BioGRID) [PMID 35384245]; SEC24B (IntAct/BioGRID) [PMID 35384245]; SEPTIN10 (IntAct/BioGRID) [PMID 35384245]; SEPTIN3 (IntAct/BioGRID) [PMID 35384245]; SEPTIN6 (IntAct/BioGRID) [PMID 35384245]; SEPTIN8 (IntAct/BioGRID) [PMID 35384245]; SEPTIN9 (IntAct/BioGRID) [PMID 35384245]; SH2D3C (HPRD) [PMID 10542222].
EPHB2 interacts with SH3KBP1 (IntAct/BioGRID) [PMID 35384245]; SLC1A3 (IntAct/BioGRID) [PMID 35384245]; SLC39A7 (IntAct/BioGRID) [PMID 35384245]; SNAP29 (IntAct/BioGRID) [PMID 35384245]; SPRED1 (IntAct) [PMID 32814053]; SPSB1 (BioGRID) [PMID 28931592]; SPSB2 (IntAct/BioGRID) [PMID 26186194, 28514442, 33961781]; SPSB4 (BioGRID) [PMID 28931592, 33961781]; SRC (BioGRID/HPRD) [PMID 9632142, 10644995]; SRGAP2 (IntAct/BioGRID) [PMID 35384245]; SRPRB (BioGRID) [PMID 36736316]; STIM1 (IntAct/BioGRID) [PMID 35384245]; SYNJ1 (HPRD) [PMID 15821731]; TAB2 (BioGRID) [PMID 36130827]; TARDBP (IntAct) [PMID 32814053]; TBC1D10B (IntAct/BioGRID) [PMID 35384245]; TFAM (IntAct/BioGRID) [PMID 35384245]; TGOLN2 (BioGRID) [PMID 35696571]; TM9SF3 (IntAct/BioGRID) [PMID 35384245]; TNIK (IntAct/BioGRID) [PMID 35384245]; TRIM54 (IntAct/BioGRID) [PMID 31391242]; TRIM67 (BioGRID) [PMID 36215168]; TRMT2A (IntAct/BioGRID) [PMID 35384245]; TSPAN15 (IntAct) [PMID 26686862]; TUBA1B (BioGRID) [PMID 36736316].
EPHB2 interacts with UACA (IntAct/BioGRID) [PMID 35384245]; UNC5B (IntAct/BioGRID) [PMID 35384245]; USE1 (BioGRID) [PMID 36736316]; USP6NL (IntAct/BioGRID) [PMID 35384245]; VAMP3 (IntAct/BioGRID) [PMID 35384245]; VAV2 (HPRD) [PMID 15848800]; VEGFA (HPRD) [PMID 17318185]; VIRMA (BioGRID) [PMID 29507755]; WASF1 (IntAct/BioGRID) [PMID 35384245]; WASF2 (IntAct/BioGRID) [PMID 35384245]; YES1 (BioGRID) [PMID 9632142]; YKT6 (IntAct/BioGRID) [PMID 35384245]; ZDHHC6 (IntAct/BioGRID) [PMID 35384245]; ZFYVE16 (IntAct/BioGRID) [PMID 35384245]; ZNF146 (IntAct/BioGRID) [PMID 35384245].